Organism: Homo sapiens
Source: Enrichr library Rare Diseases AutoRIF Gene Lists
Set type: genes associated with a disease
Resource: https://amp.pharm.mssm.edu/geneshot/

Genes (22):
MVK, TNFRSF1A, MSC, PSTPIP1, SAMHD1, HP, NLRP3, NOD2, C3, CAPS, KIN, SSB, TNN, IL1RN, TNF, CRP, ITCH, MEFV, ABCC11, CASP1, CAPS2, LARS1

Set: Chronic Infantile Neurological Cutaneous Articular syndrome
